# hsa-miR-1233

Organism: Homo sapiens
Source: Harmonizome dataset TargetScan Predicted Nonconserved microRNA Targets
Set type: microRNA
Association: target gene-microRNA associations predicted using nonconserved miRNA seed sequences
Measurement: association by computational motif search

microRNA 1233-1. microRNAs (miRNAs) are short (20-24 nt) non-coding RNAs that are involved in post-transcriptional regulation of gene expression in multicellular organisms by affecting both the stability and translation of mRNAs. miRNAs are transcribed by RNA polymerase II as part of capped and polyadenylated primary transcripts (pri-miRNAs) that can be either protein-coding or non-coding. The primary transcript is cleaved by the Drosha ribonuclease III enzyme to produce an approximately 70-nt stem-loop precursor miRNA (pre-miRNA), which is further cleaved by the cytoplasmic Dicer ribonuclease to generate the mature miRNA and antisense miRNA star (miRNA*) products. The mature miRNA is incorporated into a RNA-induced silencing complex (RISC), which recognizes target mRNAs through imperfect base pairing with the miRNA and most commonly results in translational inhibition or destabilization of the target mRNA. The RefSeq represents the predicted microRNA stem-loop. [provided by RefSeq, Sep 2009] (NCBI Entrez Gene Database, 100302160)

Genes (366):
FPR3, SYNPO2, ARL11, ZNF665, DFFB, LITAF, ARMC7, MTOR, RSPH4A, CERS3, SCNN1A, CXCR5, COMP, MUS81, GPATCH4, CDH12, SH3TC2, FAH, TMEM132A, PLEKHH1, NT5C2, CNIH1, TDRD6, TMOD3, DNASE2,
EXOC1, CEP162, EGLN3, TBC1D8B, MID1, STYXL2, NTRK2, ITGBL1, ARFIP2, LCE1B, SPG7, CYB5R2, UNG, IGFBP5, MC2R, LYPD5, ERV3-1, PPP1R9B, PIK3IP1, NODAL, TRIM41, RNF8, NDUFAF6, CREB3, COL14A1,
FAM185A, PAFAH1B2, FANCE, FADS3, GPR4, FBXO25, FAM120A2P, C1orf116, FMNL3, GIPC3, WIPF1, LILRA6, ARMCX6, BICDL2, CALHM5, PLEKHG7, TMEM54, SPECC1L, ZNFX1, HAND1, FGD6, RPL27A, WSCD2, GPR62, LRP10,
NRIP2, CNOT1, SFR1, SYT7, ARL1, CCR2, CLEC4D, GATA5, CHST6, SIGLEC12, MYO5C, ARRB1, MAPK14, MUC1, C12orf43, FLT4, MADD, RAI1, MXRA5, FABP2, SBNO2, CYP27C1, ADD1, RFC5, NAGK,
UCN2, PLAAT5, IFIT2, ANKS1B, ECE1, BCO2, SIGLEC9, SMPD4, PKP3, PLA2G2F, SIM1, KRTAP5-8, EIF4A1, DCAF4L2, C1QTNF6, CRAT, SLC35H1, ADCYAP1R1, APMAP, KIAA0319, ILRUN, BLCAP, GRAMD4, TIRAP, KREMEN1,
FBLN2, CARTPT, FRAT2, SH3BP1, LANCL2, RGMA, IL34, TINAGL1, ALKBH1, FOXN2, P3H1, NSD3, KLHL4, ATP6V0E2, AKAP3, PFKL, TMEM200B, FBXO40, VEZT, TRIM32, ABCG4, FBXO27, BSG, ZNF514, HMX1,
STAT2, B3GALNT1, ADCYAP1, ZBTB7C, LYNX1, TP53INP2, ZNF304, RNF39, BHLHE40, ARHGEF17, TLX1NB, RFNG, PDCD2, CYP19A1, ZNF473, CCM2, UROC1, UBE2L6, AAK1, TBC1D9, SIL1, NECTIN1, MARCHF5, CHMP6, TBX19,
CAPN15, ERLIN2, E2F5, HINT3, FGF13, ABCC5, PAK2, PCDHB9, DDN, FCGR1A, CCNL2, CCDC47, RET, PACS1, MALL, MSL1, SLC25A29, TICRR, GRM2, EXTL3, SPHK2, PRDM5, ALPL, SIDT1, ZNF576,
WNT16, DIDO1, HSPA4, GRIP2, SBK1, KLHL12, NATD1, SNX31, BAIAP2L1, EDC3, TRAK2, MAMDC2, CEBPA, CDK9, SEPTIN9, WDR89, SLC12A7, ZBTB12, DCP2, UBIAD1, HS3ST2, TMEM63C, BIRC6, FLJ45513, EXOC7,
RNASE1, STRN, LDB3, IFT56, DRP2, SPAG9, TBKBP1, CYS1, CCDC3, PPARGC1B, LPAR2, CFAP61, GRAMD2A, TMEM129, DEFB4B, PA2G4, NRL, ZNF587, SETDB2, DEFB4A, YKT6, IPO9, FUT8, LRRC57, DCDC1,
WNT8B, RPP30, CDCP1, LARS2, POLK, SYTL4, ZNF417, PCYT2, SHF, CACNB1, ZBTB38, SERINC5, CEMIP2, P2RX5, STMN3, RTEL1, SLC6A17, USP4, GPKOW, CDC42EP2, NAPEPLD, IL13, ORMDL2, TMEM183A, LAGE3,
LUC7L2, PACS2, EEPD1, EZH1, PPCS, CEP70, PNO1, STIM1, MTMR11, TMEM183BP, SAMD8, CHRNA2, ETV5, LZTS1, SKA3, RIC3, PHF2, TRABD2B, CDCA8, UNC5D, SLC45A3, ZNF605, ARL6, LINC02908, SARM1,
PXMP4, TP53TG3B, NUDT16, ULK2, TP53TG3C, C20orf173, PSAP, GAB3, SACK1A, SNX8, ENDOU, SPTBN5, GRWD1, DCHS2, TUFT1, PEX6, PYCR1, FAM117B, RCOR2, CNKSR2, SEMA3G, SLITRK4, SLC49A3, ABCG5, ASB1,
CDH23, SEMA4C, CHDH, OPHN1, NACC2, SLC39A11, ZNF320, HAPLN4, STK4, SNPH, EPB41, BAALC, GALNT10, PEX5, ATP6AP1, SEC14L5, TMEM250, MAK16, GIGYF2, ROBO1, NDOR1, POU2F3, EREG, HSPB7, RRP36,
GANAB, CSRNP3, NBL1, CCNG2, TCHP, SIRT6, B3GALT5, TMEM141, MICOS10-NBL1, KDM3B, MTCL2, LDHB, SYN3, RASA4, SLC1A5, AARS2

Link: http://www.targetscan.org/cgi-bin/targetscan/vert_70/targetscan.cgi?mirg=hsa-miR-1233
